Relations of Homo sapiens GRIA1 in curated interaction databases, through Pathway Commons

GRIA1 interacts with ANAPC2 (BioGRID) [PMID 21186356]; ASCL4 (IntAct) [PMID 32814053]; BECN1 (IntAct) [PMID 32814053]; CACNG2 (BioGRID/HPRD) [PMID 11140673]; CACNG8 (BioGRID) [PMID 20805473]; CAMK2A (BioGRID) [PMID 24706758]; CAMK2G (HPRD) [PMID 12609872]; CANX (HPRD) [PMID 10461883]; CASP8 (HPRD) [PMID 11751897]; CKAP4 (BioGRID) [PMID 33961781]; CNIH2 (BioGRID) [PMID 20805473]; CXCR2 (IntAct/BioGRID/HPRD) [PMID 12507773, 12888558, 18508130]; DCAF6 (BioGRID) [PMID 36688959]; DLG1 (BioGRID/HPRD) [PMID 9677374, 11567040, 12933808, 23864692]; DRD2 (HPRD) [PMID 15858065]; EPB41L1 (BioGRID/HPRD) [PMID 11050113, 12574408]; EPB41L2 (BioGRID/HPRD) [PMID 11050113]; FZR1 (BioGRID) [PMID 21186356]; GAPDHS (BioGRID) [PMID 33961781]; GRIA2 (BioGRID/HPRD) [PMID 10358037, 14602821, 15858065, 18311135, 24706758]; GRIA3 (BioGRID) [PMID 12700243]; GRIA4 (BioGRID/HPRD) [PMID 9466455]; GRID1 (BioGRID) [PMID 33961781]; GRID2 (BIND/BioGRID/HPRD) [PMID 12573530]; GRIK2 (BioGRID/HPRD) [PMID 8288598, 10358037].
GRIA1 interacts with GRIP1 (BioGRID) [PMID 11891216]; GRIPAP1 (HPRD) [PMID 10896157]; HOMER1 (HPRD) [PMID 9069287]; HSPA5 (HPRD) [PMID 10461883]; KLF15 (IntAct) [PMID 32814053]; MYO5A (BioGRID) [PMID 18311135]; NEDD4 (BioGRID) [PMID 21148011, 21338354]; NEDD4L (BioGRID) [PMID 28212375]; PICK1 (BioGRID/HPRD) [PMID 11891216]; PPP1CA (IntAct/DIP) [PMID 20305656]; PRKACA (IntAct/HPRD) [PMID 8663994]; PRKCA (BioGRID/HPRD) [PMID 8663994, 24706758]; PRKN (BioGRID) [PMID 35256949]; RAB11A (BioGRID) [PMID 18311135]; RAB11B (IntAct) [PMID 32814053]; RNF220 (BioGRID) [PMID 36179027]; RPS6KB1 (BioGRID) [PMID 24706758]; SDCBP (BioGRID/HPRD) [PMID 11891216]; SQSTM1 (BioGRID/HPRD) [PMID 19004011, 26187466]; SYNCRIP (BioGRID) [PMID 20131911]; TANC1 (HPRD) [PMID 15673434]; TRGC1 (BioGRID) [PMID 20805473]; TRPC1 (HPRD) [PMID 14614461]; UNC45B (BioGRID) [PMID 33961781]; USP46 (BioGRID) [PMID 26077708].
GRIA1 interacts with ZNF232 (IntAct) [PMID 32814053].
GRIA1 is in a complex with AP2M1 (CORUM) [PMID 24217640]; AP3M2 (CORUM) [PMID 24217640]; CACNG2 (CORUM) [PMID 24217640].